Organism: Homo sapiens
Source: TransmiR v3, ChIP-seq

Level 1: binding at a predicted promoter (349):
hsa-mir-6741, hsa-mir-1825, hsa-mir-607, hsa-mir-6787, hsa-let-7a-2, hsa-mir-3198-2, hsa-mir-4503, hsa-mir-144, hsa-mir-4737, hsa-mir-606, hsa-mir-582, hsa-mir-487b, hsa-mir-1284, hsa-mir-103a-2, hsa-mir-126, hsa-mir-1537, hsa-mir-4673, hsa-mir-3132, hsa-mir-338, hsa-mir-4668, hsa-mir-619, hsa-mir-3197, hsa-mir-608, hsa-mir-6867, hsa-mir-3160-1,
hsa-mir-7847, hsa-mir-6132, hsa-mir-603, hsa-mir-649, hsa-mir-320b-1, hsa-mir-3941, hsa-mir-11401, hsa-mir-3152, hsa-mir-661, hsa-mir-33b, hsa-mir-629, hsa-mir-12124, hsa-mir-3202-2, hsa-mir-125a, hsa-mir-24-1, hsa-mir-9718, hsa-mir-550b-2, hsa-mir-489, hsa-mir-6724-1, hsa-mir-5087, hsa-mir-10399, hsa-mir-889, hsa-mir-4472-2, hsa-mir-4803, hsa-mir-3134,
hsa-mir-1843, hsa-mir-12122, hsa-mir-133a-2, hsa-mir-10396a, hsa-mir-12115, hsa-mir-548c, hsa-mir-548h-2, hsa-mir-6504, hsa-mir-1200, hsa-mir-6886, hsa-mir-12117, hsa-mir-9903, hsa-mir-378h, hsa-mir-6815, hsa-mir-548v, hsa-mir-192, hsa-mir-181b-1, hsa-mir-548s, hsa-mir-8085, hsa-mir-5584, hsa-mir-660, hsa-mir-4678, hsa-mir-4650-1, hsa-mir-3142, hsa-mir-6829,
hsa-mir-4732, hsa-mir-6724-2, hsa-mir-6891, hsa-mir-27a, hsa-mir-99a, hsa-mir-4256, hsa-mir-5586, hsa-mir-125b-1, hsa-mir-1256, hsa-mir-3605, hsa-mir-6843, hsa-mir-4696, hsa-mir-621, hsa-mir-6812, hsa-mir-1972-1, hsa-mir-203b, hsa-mir-4298, hsa-mir-544a, hsa-mir-23a, hsa-mir-3648-2, hsa-mir-4437, hsa-mir-4743, hsa-mir-7161, hsa-mir-3680-2, hsa-mir-6778,
hsa-mir-194-2, hsa-mir-335, hsa-mir-151a, hsa-mir-1302-3, hsa-mir-6721, hsa-mir-362, hsa-mir-6818, hsa-mir-181b-2, hsa-mir-22, hsa-mir-5189, hsa-mir-26b, hsa-mir-4761, hsa-mir-3159, hsa-mir-181a-2, hsa-mir-342, hsa-mir-3174, hsa-mir-4429, hsa-mir-613, hsa-mir-6746, hsa-mir-6737, hsa-mir-12136, hsa-mir-4658, hsa-mir-3122, hsa-mir-548aa-2, hsa-mir-4505,
hsa-mir-539, hsa-mir-4328, hsa-mir-3150b, hsa-mir-6846, hsa-mir-6863, hsa-mir-5571, hsa-mir-451a, hsa-mir-26a-2, hsa-mir-922, hsa-mir-4734, hsa-mir-10396b, hsa-mir-6889, hsa-mir-4465, hsa-mir-324, hsa-mir-653, hsa-mir-6072, hsa-mir-9902-2, hsa-mir-5088, hsa-mir-7849, hsa-mir-4427, hsa-mir-550b-1, hsa-mir-23b, hsa-mir-4674, hsa-mir-568, hsa-mir-4484,
hsa-mir-5684, hsa-mir-1237, hsa-mir-6794, hsa-mir-1208, hsa-mir-10523, hsa-mir-4497, hsa-mir-648, hsa-mir-1913, hsa-mir-6506, hsa-mir-100, hsa-mir-595, hsa-mir-4788, hsa-mir-6859-2, hsa-mir-6724-3, hsa-mir-340, hsa-mir-7854, hsa-mir-4672, hsa-mir-4802, hsa-mir-1250, hsa-let-7e, hsa-mir-630, hsa-mir-3907, hsa-mir-1278, hsa-mir-139, hsa-mir-4252,
hsa-mir-655, hsa-mir-4489, hsa-mir-4677, hsa-mir-6880, hsa-mir-3178, hsa-mir-1302-10, hsa-mir-181a-1, hsa-mir-657, hsa-mir-3936, hsa-mir-5187, hsa-mir-548z, hsa-mir-3141, hsa-mir-6785, hsa-mir-1243, hsa-mir-4306, hsa-mir-6505, hsa-mir-885, hsa-mir-219a-1, hsa-mir-642a, hsa-mir-6842, hsa-mir-4669, hsa-mir-548o, hsa-mir-10525, hsa-let-7c, hsa-mir-6772,
hsa-mir-6860, hsa-mir-3198-1, hsa-mir-146a, hsa-mir-365b, hsa-mir-1976, hsa-mir-5191, hsa-mir-3164, hsa-mir-6893, hsa-mir-1972-2, hsa-mir-4679-2, hsa-mir-9898, hsa-mir-4644, hsa-mir-587, hsa-mir-4690, hsa-mir-129-2, hsa-mir-6791, hsa-mir-484, hsa-mir-6859-1, hsa-mir-4746, hsa-mir-5707, hsa-mir-500a, hsa-mir-1301, hsa-mir-188, hsa-mir-589, hsa-mir-6777,
hsa-mir-4492, hsa-mir-28, hsa-mir-6862-2, hsa-mir-6719, hsa-mir-6513, hsa-mir-3190, hsa-mir-646, hsa-mir-1263, hsa-mir-500b, hsa-mir-5197, hsa-mir-6862-1, hsa-mir-670, hsa-mir-6833, hsa-mir-3648-1, hsa-mir-631, hsa-mir-4284, hsa-mir-4785, hsa-mir-6755, hsa-mir-3621, hsa-mir-8082, hsa-mir-4729, hsa-mir-1-1, hsa-mir-3622b, hsa-mir-4793, hsa-mir-3657,
hsa-mir-130a, hsa-mir-24-2, hsa-mir-5188, hsa-mir-375, hsa-mir-3193, hsa-mir-10394, hsa-mir-7-3, hsa-mir-153-2, hsa-mir-6775, hsa-mir-7846, hsa-mir-12118, hsa-mir-548e, hsa-mir-6853, hsa-mir-99b, hsa-mir-1293, hsa-mir-3148, hsa-mir-3163, hsa-mir-3194, hsa-mir-320e, hsa-mir-6753, hsa-mir-4781, hsa-mir-6748, hsa-mir-12128, hsa-mir-6717, hsa-mir-4804,
hsa-mir-6848, hsa-mir-7705, hsa-mir-381, hsa-mir-4289, hsa-mir-501, hsa-mir-580, hsa-mir-3679, hsa-mir-4722, hsa-mir-3614, hsa-mir-4708, hsa-mir-626, hsa-mir-6730, hsa-mir-1266, hsa-mir-5698, hsa-mir-4754, hsa-mir-504, hsa-mir-6859-4, hsa-mir-12121, hsa-mir-125b-2, hsa-mir-210, hsa-mir-6770-2, hsa-mir-6511a-2, hsa-mir-7108, hsa-mir-6077, hsa-mir-6716,
hsa-mir-5694, hsa-mir-532, hsa-mir-4292, hsa-mir-6852, hsa-mir-10401, hsa-mir-550a-2, hsa-mir-3168, hsa-mir-563, hsa-mir-6724-4, hsa-mir-5093, hsa-mir-9901, hsa-mir-4686, hsa-mir-4470, hsa-mir-10526, hsa-mir-6529, hsa-mir-4530, hsa-let-7g, hsa-mir-4478, hsa-mir-6754, hsa-mir-4632, hsa-mir-4257, hsa-mir-759, hsa-mir-6784, hsa-mir-3622a, hsa-mir-6081,
hsa-mir-4728, hsa-mir-3615, hsa-mir-3919, hsa-mir-1185-1, hsa-mir-6763, hsa-mir-1244-1, hsa-mir-4633, hsa-mir-1303, hsa-mir-4692, hsa-mir-502, hsa-mir-4726, hsa-mir-3180-2, hsa-mir-345, hsa-mir-9-3, hsa-mir-27b, hsa-mir-4513, hsa-mir-6080, hsa-mir-1185-2, hsa-mir-7973-2, hsa-mir-6510, hsa-mir-639, hsa-mir-4725, hsa-mir-602, hsa-mir-7848

Level 2: binding at a promoter supported by high-throughput data (160):
hsa-let-7a-1, hsa-let-7d, hsa-let-7f-1, hsa-mir-101-2, hsa-mir-1226, hsa-mir-1231, hsa-mir-1236, hsa-mir-1238, hsa-mir-124-3, hsa-mir-1282, hsa-mir-1285-1, hsa-mir-1288, hsa-mir-1302-5, hsa-mir-140, hsa-mir-141, hsa-mir-1469, hsa-mir-148a, hsa-mir-182, hsa-mir-183, hsa-mir-1910, hsa-mir-1914, hsa-mir-194-1, hsa-mir-199a-1, hsa-mir-200c, hsa-mir-203a,
hsa-mir-21, hsa-mir-2110, hsa-mir-215, hsa-mir-2278, hsa-mir-301a, hsa-mir-3064, hsa-mir-30b, hsa-mir-30d, hsa-mir-3115, hsa-mir-3128, hsa-mir-3139, hsa-mir-3140, hsa-mir-3150a, hsa-mir-3151, hsa-mir-3165, hsa-mir-3192, hsa-mir-3196, hsa-mir-339, hsa-mir-33a, hsa-mir-3651, hsa-mir-3652, hsa-mir-3653, hsa-mir-3654, hsa-mir-3655, hsa-mir-3662,
hsa-mir-3921, hsa-mir-4258, hsa-mir-4259, hsa-mir-4263, hsa-mir-4308, hsa-mir-4315-1, hsa-mir-4315-2, hsa-mir-4434, hsa-mir-4435-1, hsa-mir-4435-2, hsa-mir-4436b-1, hsa-mir-4438, hsa-mir-4448, hsa-mir-4451, hsa-mir-4453, hsa-mir-4461, hsa-mir-4485, hsa-mir-4498, hsa-mir-4504, hsa-mir-4506, hsa-mir-4511, hsa-mir-4512, hsa-mir-454, hsa-mir-4642, hsa-mir-4664,
hsa-mir-4667, hsa-mir-4720, hsa-mir-4721, hsa-mir-4727, hsa-mir-4748, hsa-mir-4756, hsa-mir-4758, hsa-mir-4760, hsa-mir-4774, hsa-mir-4779, hsa-mir-4782, hsa-mir-4786, hsa-mir-4789, hsa-mir-4796, hsa-mir-486-1, hsa-mir-499a, hsa-mir-5001, hsa-mir-5009, hsa-mir-5047, hsa-mir-5089, hsa-mir-5091, hsa-mir-5094, hsa-mir-5194, hsa-mir-544b, hsa-mir-548aw,
hsa-mir-548d-1, hsa-mir-548p, hsa-mir-559, hsa-mir-5690, hsa-mir-5692b, hsa-mir-5702, hsa-mir-571, hsa-mir-576, hsa-mir-579, hsa-mir-591, hsa-mir-593, hsa-mir-612, hsa-mir-6125, hsa-mir-6133, hsa-mir-614, hsa-mir-616, hsa-mir-634, hsa-mir-638, hsa-mir-640, hsa-mir-647, hsa-mir-6508, hsa-mir-6512, hsa-mir-6514, hsa-mir-6735, hsa-mir-6744,
hsa-mir-6749, hsa-mir-6750, hsa-mir-6751, hsa-mir-6757, hsa-mir-6762, hsa-mir-6766, hsa-mir-6776, hsa-mir-6793, hsa-mir-6797, hsa-mir-6809, hsa-mir-6810, hsa-mir-6811, hsa-mir-6816, hsa-mir-6825, hsa-mir-6827, hsa-mir-6840, hsa-mir-6844, hsa-mir-6847, hsa-mir-6856, hsa-mir-6859-3, hsa-mir-6861, hsa-mir-6864, hsa-mir-6865, hsa-mir-6869, hsa-mir-6871,
hsa-mir-6872, hsa-mir-6878, hsa-mir-6883, hsa-mir-762, hsa-mir-7851, hsa-mir-7976, hsa-mir-877, hsa-mir-933, hsa-mir-942, hsa-mir-96

Transcription factor: NR2F2 (nuclear receptor subfamily 2 group F member 2)
